Longevity
Homo sapiens, DisGeNET, all sources

UMLS: C0023980
Class: Temporal Concept

Score 0.1 to 0.3 (48):
- CRYBG1 (crystallin beta-gamma domain containing 1)
- APOE (apolipoprotein E)
- CARS1 (cysteinyl-tRNA synthetase 1)
- CDH4 (cadherin 4)
- COL5A1 (collagen type V alpha 1 chain)
- CYP51A1 (cytochrome P450 family 51 subfamily A member 1)
- ECHS1 (enoyl-CoA hydratase, short chain 1)
- EYA1 (EYA transcriptional coactivator and phosphatase 1)
- GABRB3 (gamma-aminobutyric acid type A receptor subunit beta3)
- IL6 (interleukin 6)
- MTHFD1 (methylenetetrahydrofolate dehydrogenase, cyclohydrolase and formyltetrahydrofolate synthetase 1)
- NCAM2 (neural cell adhesion molecule 2)
- NTHL1 (nth like DNA glycosylase 1)
- RP1 (RP1 axonemal microtubule associated)
- TGFA (transforming growth factor alpha)
- WRN (WRN RecQ like helicase)
- MAD1L1 (mitotic arrest deficient 1 like 1)
- STK24 (serine/threonine kinase 24)
- AKR1C3 (aldo-keto reductase family 1 member C3)
- KALRN (kalirin RhoGEF kinase)
- LRRFIP1 (LRR binding FLII interacting protein 1)
- NRXN1 (neurexin 1)
- ZNF516 (zinc finger protein 516)
- FAM13A (family with sequence similarity 13 member A)
- ABCC4 (ATP binding cassette subfamily C member 4 (PEL blood group))
- TOMM40 (translocase of outer mitochondrial membrane 40)
- TLK2 (tousled like kinase 2)
- PMF1 (polyamine modulated factor 1)
- RIMBP2 (RIMS binding protein 2)
- TBC1D22A (TBC1 domain family member 22A)
- GPR78 (G protein-coupled receptor 78)
- NRDE2 (NRDE-2, necessary for RNA interference, domain containing)
- SDAD1 (SDA1 domain containing 1)
- UVSSA (UV stimulated scaffold protein A)
- SVEP1 (sushi, von Willebrand factor type A, EGF and pentraxin domain containing 1)
- TRPM3 (transient receptor potential cation channel subfamily M member 3)
- MFRP (membrane frizzled-related protein)
- CHLSN (cholesin)
- CEP89 (centrosomal protein 89)
- SLC38A10 (solute carrier family 38 member 10)
- CADM2 (cell adhesion molecule 2)
- ADGRD1 (adhesion G protein-coupled receptor D1)
- ANKRD20A9P (ankyrin repeat domain 20 family member A9, pseudogene)
- LINC00299 (long independently transcribed non-coding RNA 299)
- AKR1B15 (aldo-keto reductase family 1 member B15)
- CDKN2B-AS1 (CDKN2B and CDKN2A antisense cis and trans regulatory RNA 1)
- PMF1-BGLAP (PMF1-BGLAP readthrough)
- LINC02227 (long independently transcribed non-coding RNA 2227)
